# UDP catabolic process

Organism: Danio rerio
Source: Gene Ontology annotations
Aspect: biological process
Evidence codes: IBA biological aspect of ancestor

The chemical reactions and pathways resulting in the breakdown of UDP, uridine (5'-)diphosphate.

Genes annotated directly (2):
- entpd4 (ectonucleoside triphosphate diphosphohydrolase 4): involved in, IBA
- entpd5a (ectonucleoside triphosphate diphosphohydrolase 5a): involved in, IBA

Identifier: GO:0006256
Synonyms: UDP breakdown; UDP catabolism; UDP degradation
Parent terms: is a pyrimidine ribonucleoside diphosphate catabolic process; is a pyrimidine ribonucleotide catabolic process; is a UDP metabolic process
